Life stage: 476 min post first-cleavage Ce
Species: Caenorhabditis elegans
Database: WormBase development annotations
Description: The time period encompassing the 476th minute post first cleavage at 20 Centigrade with respect to Sulston's lineage tree.
Identifier: WBls:0000587
Parent terms: is a occurrent; is a C. elegans life stage occurring during 2-fold embryo; part of 2-fold embryo Ce

Genes expressed at this stage: WBPaper00040986 (56):
- alr-1 (Homeobox ARX homolog alr-1)
- ama-1 (DNA-directed RNA polymerase II subunit RPB1)
- attf-4 (AT hook-containing protein attf-4)
- C25D7.10 (TPT domain-containing protein)
- C50F7.5 (Basic proline-rich protein)
- cdc-5L (Cell division cycle 5-like protein)
- ceh-16 (Homeobox protein engrailed-like ceh-16)
- ceh-21 (Homeobox protein ceh-21)
- ceh-41 (Homeobox domain-containing protein)
- ceh-43 (Homeobox domain-containing protein;Homeobox protein ceh-43)
- ceh-6 (Homeobox protein ceh-6)
- cep-1 (Transcription factor cep-1)
- cnd-1 (Neurogenic differentiation factor 1)
- dhhc-10 (Palmitoyltransferase)
- die-1 (C2H2-type domain-containing protein)
- dsl-1 (Delta-like protein dsl-1)
- egl-27 (Egg-laying defective protein 27;GATA-type domain-containing protein)
- egl-5 (Homeobox protein egl-5)
- elt-1 (GATA-type domain-containing protein;Transcription factor elt-1)
- elt-6 (Transcription factor elt-6)
- eor-1 (C2H2-type domain-containing protein;Zinc finger protein)
- F21D5.9 (C2H2-type domain-containing protein)
- fkh-4 (Forkhead box protein fkh-4)
- gadr-1 (pseudo)
- ges-1 (Gut esterase 1)
- glp-1 (glp-1/Notch intracellular domain)
- lin-26 (Transcription factor lin-26)
- lin-39 (Homeobox protein lin-39)
- lsy-27 (Zinc finger protein lsy-27)
- mab-5 (Homeobox protein mab-5)
- madf-10 (MADF domain-containing protein)
- mnm-2 (Zinc finger protein mnm-2)
- moe-3 (CCCH-type zinc finger protein moe-3)
- myrf-2 (Myelin regulatory factor homolog 2, N-terminal)
- nfyb-1 (Nuclear transcription factor Y subunit nfyb-1)
- nhr-171 (Nuclear receptor domain-containing protein)
- nhr-23 (Nuclear hormone receptor family member nhr-23)
- nhr-25 (Nuclear hormone receptor family member nhr-25)
- nhr-49 (NR LBD domain-containing protein;Nuclear hormone receptor family member nhr-49)
- nhr-68 (NR LBD domain-containing protein;Nuclear hormone receptor family member nhr-68)
- nhr-69 (Nuclear hormone receptor family member nhr-69)
- pal-1 (Homeobox protein pal-1)
- pgp-3 (Multidrug resistance protein pgp-3)
- pha-4 (Defective pharyngeal development protein 4)
- R144.3 (C2H2-type domain-containing protein)
- rad-54.L2 (Helicase ARIP4;Helicase ATP-binding domain-containing protein)
- rbm-26 (C3H1-type domain-containing protein;RRM domain-containing protein)
- saeg-2 (Suppressor of activated egl-4 protein 2)
- sdz-28 (BTB domain-containing protein)
- sup-37 (C2H2-type domain-containing protein)
- swsn-7 (ARID domain-containing protein;SWI/SNF chromatin remodeling complex subunit swsn-7)
- tbx-8 (T-box transcription factor tbx-8)
- tps-2 (Alpha,alpha-trehalose-phosphate synthase;Trehalose-6-phosphate phosphatase C-terminal domain-containing protein)
- ttx-3 (LIM/homeobox protein ttx-3)
- unc-130 (Forkhead box protein unc-130)
- zip-8 (bZIP transcription factor 8)
